Organism: Mus musculus
Source: miEAA, GO Annotations indirect mature

microRNAs (3):
- mmu-miR-15a-5p
- mmu-miR-541-5p
- mmu-miR-219a-5p

microRNA set: glial cell fate commitment (GO:0021781)
